Factor: EBF3 (EBF transcription factor 3) (part 1 of 4)
Species: Homo sapiens
Database: GTRD 20.06
Method: at least one ChIP-seq meta-cluster of the factor in the promoter, -1000 to +100 bp from the transcription start site

Bound genes (9649):
ENSG00000232947, ENSG00000159216, MGAT1, VLDLR-AS1, COX7A2, FZR1, AC074212.1, MVD, MIR3143, ICMT, FAIM, CENPL, DPH6, SPPL3, TENM2, AC084211.1, ENSG00000267140, FBXO8, ENSG00000256982, DYNLRB2, CSNK2B, LAMA5, SNRPD2, NFIB, Z93241.1,
ANAPC7, RC3H1, ENSG00000279476, RBM15B, ENSG00000234041, AP000347.2, XRN1, ZNF581, ENSG00000260338, GBX1, DISP2, UBE2Q1, RGS5, CCM2, CLIC4, CCDC126, GDPD1, SDC4, SNHG1, ADAM12, GRAP2, ZMAT4, AP006623.1, DDX46, ZNF37A,
COA7, RPS7P1, SOD2, DERL2, TMEM129, RN7SKP11, MIR4435-2HG, AC139530.1, RPL23AP94, MIR4477A, ZC3H10, GLMN, OSGEPL1, MIR6815, DBP, GPSM3, AC092807.3, SLC11A2, PPP1R13B, ENSG00000234026, KLHL20, NRG2, ENO3, IQANK1, PIP4K2B,
LYSMD3, LINC00940, FTH1, ARHGAP11B-DT, NIPSNAP2, HNRNPAB, CBX7, LINC00934, ENSG00000251304, ENSG00000280303, AC073896.4, TMEM45A, ZNF354C, LINC01074, STAT5A, ENSG00000246283, MTARC2, INO80E, COL9A2, CYB561D1, SPATA17, NEU1, ECE1, SHMT1, FMN1,
NAA50, JDP2, MIR4672, BBS7-DT, PALB2, C1orf122, CEBPD, GLOD4, CHCHD10, AC093732.1, CDK5RAP1, FANCA, PXYLP1, PIGS, SEC11C, QDPR, DNMT1, ENSG00000261645, ZNRD2, HSPBAP1, CHM, PCM1, LRRFIP2, WDR5B, SLC25A1,
CTSH, SNRPC, BBS12, RPS12, MYH9-DT, RNVU1-6, SHROOM1, ENSG00000279526, MIR199A2, EPHB2, NDUFV1, ANO8, ETV5, NPRL2, AL033379.1, SAP30BP, AC087854.1, PRMT5, PRDX4, PACS1, LINC01091, VCF1, ENSG00000196741, AC092171.4, AL049812.2,
CLK2, COX11, AC074011.1, ENSG00000250910, RPL23AP82, MIR103B1, FAHD2B, NFE2L3, SF1, MEF2A, PLA2G1B, REXO2, C1orf56, SLC22A11, GNPDA1, ENSG00000279976, ENSG00000151611, ARL10, AL157888.1, PUM2, CRYZL2P-SEC16B, AP000821.1, UBOX5, CHAMP1, HDAC8,
ENSG00000259685, DDX31, SPATS1, AP005202.1, GDAP2, AL138831.2, MIR1915HG, LINC01910, AC010907.2, SORBS2, MFSD6, ARPC4, LINC02735, INTS6L-AS1, CRACDL, CLIC1, RUFY3, POLR1A, NOL9, ENSG00000259867, MAD1L1, INO80D, PGLS-DT, MSL1, CNTFR-AS1,
RNU6-116P, FABP3, RPS6KA2, KBTBD11, SNORA24, MAK16, ACP6, AC103808.2, AC138512.1, ARHGAP21, MEIS2, RAD23A, PPP2CB, TRIM44, SDHAP1, URAHP, CEACAM19, SMG5, RNU7-63P, FAM174B, DNPEP, MT-ND2, CEP83-DT, UNC79, FOXO3,
MAP3K3, KHDRBS1, MAPKAPK5, EFEMP2, AL020997.2, AC010969.1, TRIO, HOMEZ, ENSG00000250655, ENSG00000272894, RPL13A, CTPS1, PLAT, SDHAF3, KLHL8, GSTP1, H2AX, FRYL, EEF1A1P23, GPC6-AS1, H1-3, EIF3D, IQSEC2, N4BP2, ZNF235,
ENSG00000270352, SRSF7, GAP43, GALNT10, ENSG00000260537, DLL3, FTCD, POLR3F, MTMR4, TSFM, ELL2, AL512598.1, TIAM2, ZNF441, MT-TA, RNVU1-28, MBNL3, ATG4C, AC111182.1, TAF1A-AS1, ACTA2-AS1, MIR4794, PSAT1, ENSG00000226096, LZTS2,
ENDOU, LINC01829, TRAF6, ZNF41, GPT, MAP1LC3B2, NDUFAF1, BCDIN3D, ENSG00000258655, ICE1, TCEA2, ENSG00000199815, ENSG00000282527, ATXN10, CNOT4, LRRC37A17P, NAA15, RTF2, ENSG00000235636, AC073263.2, RN7SKP92, GAPDH, EFNA3, FAM222B, EIPR1,
GPS2, RALGAPA2, DPH1, DPH6-DT, CD2BP2, GEMIN7, SH2D4B, SMG1P3, ZNF555, WDR3, KRTAP5-AS1, NHLRC4, LINC01234, LINC02015, AC016738.1, ZP3, SNRNP40, PANX1, ERP29, CTNNB1, TRPM1, AC020910.5, GFPT1, SCNN1G, C14orf93,
GANAB, UTP11, SECISBP2L, ETV3, RPL32P3, SNHG7, TOLLIP-DT, SBDS, ATP6V0B, ENSG00000245526, PURPL, CRTAC1, TNNI1, B4GAT1, MIR3657, H4C11, BBS4, MSANTD2, LINC02987, SRPRA, HMGA1, ENSG00000206417, ENSG00000228265, NFIA, PPP1R35-AS1,
FAM161B, AKT3, RPL23, AL162726.1, C18orf54, GGT1, LPGAT1, GYS1, MDC1, LITAF, AL022396.1, ANKRD12, RIF1, EVPLL, FNIP2, HNRNPA2B1, NR1H2, COQ9, PROSER1, SEMA4D, RNA5SP349, SNX32, SF3B3, P3R3URF-PIK3R3, CNOT2,
ZFR, AC093523.1, AC003685.1, SLC38A4-AS1, H2AC14, STARD5, RNF32, TOP3A, ENSG00000233797, LGALS8, ENSG00000205794, ZNF554, DGUOK, ZMYND19, C3orf86P, FAM228B, DSE, ENSG00000258101, ENSG00000256030, PCSK4, MDH1B, LINC02534, NOP16, KRTAP5-14P, AL360219.1,
SPRTN, PHOX2B, CNPPD1, ENSG00000279829, AC010745.2, SC5D, PKDCC, PTAFR, TYW1B, GTF2A2, KDM5B, NPAS1, ENSG00000172014, HCG25, AL391069.3, RSPO4, SLC8A3, TRAJ7, IGHV3-33-2, AC063962.1, RPL18A, NDUFAF5, NUDT3, ABCB7, ZBBX,
PARP2, LRRC57, CAPS2, NEFL, ACSL6, GPT2, TSEN54, ZNF18, LENG1, HEXA, STIM2, RAB11FIP1, ENSG00000267166, KRAS, TSHR, ATP5F1A, AP001453.1, NFE2L2, MIR7-3HG, CCNG2, AP005120.1, DGAT2L6, SLC7A2, RAD9B, CIPC,
SUPT5H, PPARGC1A, GNB5, AC005342.1, AF287957.1, UQCC2, ACD, PAQR8, SLC12A5-AS1, TTC38, MSMP, ENPP3, RPL7AP47, NUDT17, FOXP4, LOC105376588, CPSF6, PRDM8, EDN1, DOC2A, ENSG00000259863, HSPE1, ADAM15, CFAP65, LGSN,
HMG20A, ZNF654, AC068205.2, RAD51C, ZC3H18, LYSET, ZC3H14, MGRN1, WDFY3-AS2, SF3B4, ENSG00000236869, KCNH2, MATR3, CTNND1, RPS29, EIF2D, SSBP1, PGM2L1, C1DP5, ZNF232, RNU7-60P, AVIL, ENSG00000226977, SIGMAR1, SLC26A11,
SAYSD1, ENSG00000227227, ENSG00000230630, GON7, ENSG00000176700, OSGEP, ENSG00000232412, ZNF561, TRMT1, MREG, TBX20, STKLD1, MRPS10, MIS12, UBASH3B, AC023481.1, LOC124901528, TKT, KCTD14, DRAM2, TDRP, AL590787.1, LOC105376174, EPO, DPP9,
IFT70A, ACOX1, PCF11, DLL1, CFAP20, ENSG00000230641, RMC1, SYPL1, COX7B, AKIRIN2, S100A6, AC099329.1, DMTF1-AS1, GPR35, H2AC12, SETDB1, UTRN, WNT2B, RNF41, RPL28, HDDC3, MAP3K7, LRRC37A3, RPIA, CHPT1,
CREB5, ZFAND2B, ZNF177, GOLPH3L, ZNF714, EIF2AK4, ENSG00000253590, MIRLET7A1, CROCC, SPMAP2L, MDH1, SUMF2, ZNF473, AL162391.1, HTR3B, ENSG00000261202, TMEM208, SNHG10, OSBP2, CALD1, DARS2, ATP6V1G1, CDC25C, F7, COMMD1,
ENSG00000240875, RN7SK, SLC36A1, AC011445.2, NUDT21, TECTB, MATCAP2, RAD51D, TSSK3, TEN1, AZIN2, DHX8, ENSG00000227775, UPF2, RRAGA, TSPY26P, RXRA, DNAJC14, TACO1, H4C16, BUD31, ENSG00000241143, PPP1R13L, TBC1D19, ELAPOR1,
WDR76, PROX1, TSPAN18, ELMOD2, ENSG00000267048, H1-4, ST7-OT4, RBM17, LIN28B-AS1, WDR35-DT, NECAP1, AXL, PTPRN, ACVR1, LIG4, AC131254.2, INO80, ENSG00000273299, MIR4650-1, GPRASP3, MITF, ITGB3, TMEM121, C6orf62, SNORD13,
CEP57L1, ENSG00000266050, GIT2, MALAT1, MIR99B, RBM14-RBM4, CHD4, DYNC1I2, SPDL1, RNU6-494P, ISY1-RAB43, LOC102724023, ENSG00000276048, CSNK1G1, TUBB3, MRPL34, CSF1, DDX56, ENSG00000253232, DOK6, EPS8L1, ZFAND5, HSPA6, RBM22P4, SLC25A42,
RUSC2, INTS5, TSPAN4, DPY19L3, LINC01104, EGR3, APTR, ENSG00000261439, LINC02777, HILPDA, BLCAP, FAM151B-DT, GLA, CAPNS1, LCA5, CHD6, CRTAP, IGFN1, RNU6-1037P, LINC01264, ENSG00000253567, AL158151.3, RORB, CASC11, THOC1,
ENSG00000244619, PLEKHD1, LOC100419318, ENSG00000269054, CCDC59, NOX4, CALM2, HADHA, PLP1, RPA3, MAFK, ALKBH6, DBNDD1, ATP5MC1, MIR100HG, ATP2C1, ABCA4, LINC01410, AMZ2, SREBF1, COX4I2, BMF, TYSND1, CES2, AL359764.1,
ANKRD36C, ZMIZ1-AS1, AP001189.4, TSPAN19, CCDC163, LCIIAR, ESYT2, PSMD14, KCNG1, MIR320C1, ENSG00000175779, LINC02752, LINC01144, ENTPD3-AS1, PLSCR3, UTP18, ZNF286B, CADM1, BSG, PRKAR1A, WFDC2, MFSD11, ENSG00000258774, GNAI2, TSKU-AS1,
ENSG00000198211, EXTL3, ENSG00000206145, SNX13, MIPEP, TAS1R1, RALB, FLAD1, ZFP91, MIR125A, HTD2, ENSG00000266086, AP4B1, MUC12-AS1, RNASE11, NUS1, IQSEC3, ENSG00000283528, RARS1, CASP9, LIN28B, ENSG00000278773, ALG3, CCBE1, ENSG00000264138,
MAPK1IP1L, RING1, ARL13B, ENSG00000230555, GSTA4, FADS1, SPATA4, ENSG00000279613, FLYWCH2, VBP1, ZNF566-AS1, ZNF585B, ENSG00000232787, CHCHD2, ATRX, TPI1P2, SAMD10, TRAF7, PLXDC1, PPP1R21, ENSG00000261886, DNAJB4, MSLNL, EBF1, AC003991.1,
ENSG00000206828, EIF1AD, COP1, TMED7-TICAM2, AC090617.1, ENSG00000276718, ATR, CYP51A1-AS1, MTCL1, MTF1, TET1, ACHE, FCHSD2, THTPA, LINC00347, PRRT1, MAGEF1, ENSG00000229927, MYO19, LIMD2, CYB561, FKBP15, VIPAS39, ENSG00000255330, PIGK,
KLHDC10, PYROXD2, INPP5J, AC124067.2, AC108025.1, PAXBP1, TEX38, PYCR1, ENSG00000260093, RPS15P1, ENSG00000248682, HYI, GSK3B-DT, ABCC3, MTDH, AZIN1, RPLP0, LINC02615, MOV10L1, CHGA, TIPE1, TTC28-AS1, RBM26-AS1, OSTM1, LMO2,
THBS3-AS1, AC009227.2, KCTD9, DERA, CNEP1R1, SNORD104, KCNQ1OT1, TSC22D3, IER3IP1, AC016722.3, AC009464.1, RPL32P27, H3C6, EIF2A, UBE3D, PRPF40A, MIR3130-2, ATG16L2, AC004803.1, PTGES3L-AARSD1, AC025766.1, MT-ND1, AC018521.4, NUP205, KCNQ3,
MAP2, FCHO1, CNGB1, TENT5C-DT, TAF6, RCBTB2, SPATA13, LANCL2, RPL7L1, PDRG1, AC025370.1, SPATA20, MAP3K5, KLHL22, WARS1, TOB2, CEP120, GDF9, CRK, YLPM1, PINK1, COL27A1, AK9, HMGB3P22, ZNF546,
GLTP, PPP1R37, AC114803.1, ARHGDIA, IGF1R, PSME3IP1, AFMID, BZW2, FH, ANGPT2, SGF29, AL583722.3, AC018558.1, LOC102723971, LINC01128, TAF13, LINC02476, SELENOM, DMPK, RALA, H3-3B, BHLHE40-AS1, ZNF724, CGB1, DMGDH,
SPAG9, SNORD60, RPL39, MIATNB, IGLV9-49, EDC4, GADD45A, LIMCH1, ENSG00000241990, RBIS, NAT1, FGF19, ZBTB5, MAZ, RNU6-883P, RNF145, FRMD6, MCM4, CHEK1, AC007728.3, ENPP2, DACT3-AS1, COL2A1, ZEB1, AIFM1,
SNHG31, AC005696.1, HSD52, ZFP90, CLHC1, EDNRA, AC023137.1, PBLD, ZSCAN31, TTC3, UIMC1, USF1, KIAA0825, QKI, HK3, RN7SKP175, RNU7-96P, RAET1E, TMEM250, FAM88B, DBIL5P, RMND5A, LY6G6F-LY6G6D, AC051649.1, BAG6,
ABLIM3, DENND11, PLEKHG2, PTPN13, ENSG00000265342, SERP1, ENSG00000279865, ENSG00000229792, PURB, FOXRED1, KAZN, ZZEF1, SCUBE2, LETMD1, COX16, MAP4, SYMPK, TBXAS1, CEP83, NHERF2, MIR4733, POLR2M, SIAH2, WDR11, THSD7A,
AC105935.1, CCT5, MEGF10, RPL36, CIBAR2, PHF12, FUS, KATNBL1, SPACA6, ENSG00000255966, CGGBP1, CLDN11, GTF2F1, SRSF5, BUB1B, GNB2, DYRK1B, FO704657.1, AL356055.1, GNAQ, ENSG00000279593, ST3GAL2, SENP1, AC005972.1, EXOSC4,
LPCAT3, ZNF213, ENSG00000279523, SLC4A8, SYCE3, DPH3, ENSG00000227540, ENSG00000270607, SMAD7, GLYATL2, IGDCC4, ENSG00000133961, SRCIN1, ENSG00000227492, TPD52L2, RFX2, BCO2, WEE2P1, DLG4, GOLGA8A, NMRK2, ENSG00000280068, ING3, CDH18, GALT,
MYO7A, SESN2, PAAF1, TAMM41, ENSG00000268230, CLASP2, ENSG00000204055, LINC01586, MAP3K10, RUVBL1, GSS, KPNA4, TRIM14, JUN, ENSG00000237021, TAF5, ACTMAP, CDK5RAP3, GGPS1, RETREG1, AC092279.1, SNORA71E, DLGAP4, ENSG00000259171, ASCC2,
TRIOBP, ENSG00000256717, GOSR1, SUGCT, DUSP4, CCM2L, NYAP2, ENSG00000119812, RAP1GAP2, SH3BP1, TRAJ3, COIL, TFEB, ANKRD40, TLCD1, ESRRA, POLG2, LNP1, SMU1, INTS1, COPS8-DT, POLR1H, IFT38, CWC27, CXXC4-AS1,
SMIM45, UBXN1, PDE5A, AL133387.1, MTHFD2, PTK2B, FANCL, AC006449.2, MCEE, SLC25A19, MT-CYB, ENSG00000197943, AKNAD1, AJ009632.1, PPP1R15A, AC099509.2, ARF5, PCDHGB7, AL022313.2, UQCC1, TRUB1, NELFA, PRSS35, CTSB, ABCA15P,
TOM1L1, TRIM41, MIR1207, PPP2R2A, DDAH2, IGLV1-51, TNRC6A, ITPR3, LINC01775, AC112721.2, PPP2R1A, STX16-NPEPL1, N4BP2L2, ENSG00000276991, ENSG00000280277, STAM-DT, ZNF92, SPRED1, ZNF300, TMBIM4, ADAMTS7P3, SEC31A, MRPL30, BAD, GHET1,
HSP90AA1, AC005597.1, AVPR2, VSNL1, ENSG00000239218, PINLYP, LAMTOR2, AHCYL1, FASTKD2, PCK2, PREPL, EIF4A3, METTL21A, AC007497.1, WDR75, PLAUR, KBTBD11-OT1, LIN37, MB, ADPRS, ENSG00000267278, SFXN2, ANKRD37, WDR82, EIF4E,
SNX1, LOC107985020, TEAD3, GOLM2, HSD17B8, UQCR10, AL445307.1, IDI2, AC133106.1, ENSG00000243584, CDKL1, CDKN2D, DRAP1, MIR5091, SPACA5, LINC02790, PLCXD1, ATP6V1B2, MFSD1, UBXN4, ZBTB20-AS4, NR1D2, EEF1E1, RPS13, AC078850.2,
USP3, ENSG00000258924, CDKAL1, SRSF2, CLUH, ENSG00000249453, AL513304.1, SHISA3, ENSG00000234784, RTCA, UBE2Z, KIF2C, CDK5, HAUS7, LINC01563, B3GALT5, MT-TF, AL122035.2, UBQLN4, MELTF-AS1, ERBB2, AL118558.3, LRRC49, ZNF512, TFAP4,
CALCA, AHSA2P, CCDC171, RAMP2-AS1, ENSG00000237173, ENSG00000249245, COPB2-DT, ARHGAP17, TNS2-AS1, DAP, POLG, ABHD12, RAB6A, ENSG00000267314, ITSN1, PDK1, SLC6A11, ADAMTSL2, RCAN1, NOL4, MRPL3, LRRC74B, DHFR2, STRA6, STRIP2,
TRIM35, STK32A, CERS3, GSN, ENSG00000235159, LDAF1, UPP1, PLCL2, FOXP1, RAB30-DT, DNAH2, ZAN, ENSG00000259943, OGT, ADAM19, RFX1, OSBPL8, EPS8, APH1B, ENSG00000260404, SPDYA, SSBP3, THEMIS2, CIAO2B, ATP5MC2,
HOXC4, NDUFC2-KCTD14, NPHP3, KCTD5, ENSG00000139323, TNFAIP1, EVA1C, NDUFAF6, ENSG00000166848, PPHLN1, PSAP, FRAT1, FOXK2, ARHGAP24, SLC29A1, CCDC107, DAPL1, ABLIM1, PFDN6, RPS6, DNAJC1, SDHAP2, MTX2, ERCC6L2-AS1, SEPTIN9,
RAP1B, ENSG00000282870, LYST, PGM5P3-AS1, REPIN1, ZFYVE16, ENSG00000237039, PIGB, LINC00665, WDHD1, PCCA, ENSG00000266844, MYRF, CABP1-DT, TSPAN31, TUB, KRT80, ENSG00000197182, SIX3, NEK10, POLD2, RAB31, SIAH3, TYRO3, CFL1,
ZAR1L, IFT122, HYLS1, ENSG00000279306, C7orf25, GRIP2, NOP58, ARMCX4, IKBIP, PCYT1B, SAP30, AGPAT4, DLC1, HSP90AB1, MCAM, CA13, LIMK1, KYNU, ATP5MJ, PRRC2B, PTGER2, ZMAT2, ENSG00000267001, ENSG00000227175, SMG9,
CCDC174, STAU2, DOCK6, ZNF350, ZNF26, POLR2L, MRPS33, AL157813.1, RIPOR3-AS1, PRNT, ZNF343, CYREN, DNAJB5, IFITM10, S100A3, ONECUT1, SEMA3A, CEP76, PHYHD1, ADAMTS18, UBAP2, RNU6-92P, NOX5, ENSG00000269014, NOL4L,
OGFOD2, SERTAD3-AS1, C20orf96, ENSG00000228015, FDX1, PIGF, LINC00457, CXXC1P1, EEF2KMT, RTEL1-TNFRSF6B, ENSG00000224669, ENSG00000261485, ENSG00000273571, MAP7, MED26, FASTKD5, AL445649.1, PEAK1, ENSG00000105793, ENSG00000259228, H2AC16, KDM2B, ENSG00000273712, TSPAN5, MCF2L,
IDE, SMOC1, MAP3K13, ZNF770, CCDC47, PHKA1, PLK1, HNRNPF, RAB1A, RDH13, KATNB1, NUDT9, RN7SL692P, DDX19B, PPOX, TENM4, AC087289.5, TMT1A, AC100871.2, CUL2, GSX2, ZBTB21, MLH1, RBMS3-AS2, ENSG00000237004,
RANBP3-DT, LSM4, TMPO, AC006960.3, CASP2, MRPS18B, NRP2, H3C12, WWOX, TMEM39A, ABHD14A, TPCN1, AC104564.5, EXD1, PBK, PLEKHA3, AC011601.1, PRKAG1, GPR85, TNRC6C, MTA2, PRDM10, GAPVD1, DZIP1, DENND3,
TP53I3, SIL1, MTHFSD, PDE11A, AASDH, STAT3, GEMIN6, RNU6-869P, IL2RB, AC007463.1, PON2, MLEC, KCP, RNU2-17P, CCDC88B, ANKRD13C-DT, IL40, EEF2, SLC16A3, ODAD3, TAF10, AC112236.2, ELMO1, NEK3, BRPF3,
NFE2L1, PARP12, PIN4, SUV39H1, BAG4, MLF1-DT, RPS6KA5, ZNF284, AZI2, AC243830.3, AL049597.2, GALNT7-DT, RPL17-C18orf32, QPCTL, AC015967.1, CSNK1A1, SGK1, TEX26-AS2, ADGRB3, AGGF1, AP003396.3, PDCL, LINC01926, UBA3, CRYL1,
AIDA, DDN, MYL10, THSD4, CGB2, ENSG00000255513, GTF2IRD1, ZNF562, G2E3, GSK3A, NAGLU, PPME1, MLLT10, UBR5, METTL15, DCPH1, TMED7, TENT5B, IQCH-AS1, PVR, DNAAF1, LCLAT1, AL592431.2, CYTIP, NAALAD2,
SYNCRIP, ZRANB2-DT, ENSG00000233877, FBXL6, ABCF3, TRAPPC4, PITPNC1, RN7SL743P, LRRC42, ENAH, CYB561D2, EHBP1, PCNT, AEBP1, NTRK1, GNG2, SLC18A1, C1RL, ZNF780B, RAB1B, AP001267.2, IL4I1, PHOX2A, BEAN1, MRPS22,
MAPK14, ENSG00000258611, ENSG00000234283, ZNF761, TCEANC, FBXO11, CPLANE2, ENSG00000260159, KALRN, MIR4300HG, AC231533.1, UBE2Q2P13, EXOC2, ADD3, LUC7L2, KLHL2, LINC01484, PIGU, PJA2, AC092364.1, ABCA7, GPR37L1, KIF1B, SEC62, DDB1,
ADCY6-DT, ACAP3, TAF6L, SLC3A2, RYK, ENSG00000261459, ENSG00000270604, RNU7-27P, RPL21P42, ZNF426, SIRT7, RNF34, PNKD, ENSG00000227028, MTTP, RNA5SP322, AL356488.2, LMLN, C1S, SRGAP1, PARP16, SNRPD3, NR2F1, NR4A3, KRT10,
NRBP1, TRGV1, IGDCC3, PARN, FUNDC1, NALCN, GADD45B, HSPA1B, COQ6, ENSG00000280158, SUSD1, ENSG00000259788, FNDC3B, ENSG00000270024, PPP3CB-AS1, WDR43, HLA-DMA, EWSR1P2, ATF5, ENSG00000277072, KLF7, ENSG00000231856, DNAJB11, RARA-AS1, DFFA,
AC005920.1, SNORD1C, FAHD1, MTERF4, AGBL3, NPHS1, BUD23, APAF1, HSPA2, SIRAL2, ENSG00000253677, ACOT11, ZFHX2, ENSG00000256377, CXorf58, NR2C2, ARB2A, WIPI2, SPINK4, STON1-GTF2A1L, ENSG00000259474, RNASEK, SLC18A3, ENSG00000226965, TRIM65,
ENSG00000250508, MGME1, PMVK, ZNF800, ZSCAN25, SEC61A1, LDLRAD4, PRSS48, CHURC1-FNTB, CMTR1, CHFR, AC078880.1, ENSG00000214796, PIGP, ARHGEF25, HTR5A, UQCRB, SLC35F6, ACCS, FIRRE, TBC1D31, CTNNAL1, AOPEP, SART1, PEDS1,
CLASP1, CFAP74, TPRA1, FBXO42, PSTPIP1, LDAH, RPL9, DYNC1LI1, FBH1, RAB11FIP3, TPM3, PABPC4, NAT16, RNF167, EPN2, AC097358.2, KCNK2, ANTXR2, SNAP23, AC007223.1, AC024909.1, BCL2L1-AS1, E2F5, TM7SF2, WDR77,
TUBGCP6, HYAL3, CBX5, ENSG00000185041, AL121672.1, CFAP300, EEF1A1P45, VAX2, AC004839.2, AURKAIP1, MIR4757, MAGI2, UTP25, LPXN, CTDSP1, HIBCH, NUP58, CCDC18, CDX1, AC022154.1, ITGA9, ARPC1B, RBM3, AC010280.1, PRPH,
SNRNP27, MIX23, ENSG00000223745, MTRF1, WDR91, CDK13, ITGB1-DT, CHD8, ARHGEF17, TFAM, EIF5A, RFC1, CLIP3, EMC4, AP002383.2, TM2D3, KIF18A, ENSG00000183674, FLVCR2, ZBTB20, COXFA4L2, LUC7L3, AL158152.2, ZNF260, AC100835.1,
LRR1, TREX2, BRAT1, TTC17, FERMT1, CDC23, LOC124900535, CDC50A, ENSG00000214347, ENSG00000233367, TRIM47, ZNF383, MSI1, ANGPTL4, PATZ1, TXNDC15, MRFAP1, HIP1, CCDC12, METRNL, LINC03146, SLC30A5, ENSG00000247324, LOC101926907, PHLPP1,
SCARNA16, MTPN, MOSMO, NDC80, RALY, ANAPC4, PANK1-AS1, ZC2HC1C, LFNG, NMT1, H2AC11, AC008676.1, NEO1, UBR1, SLC35D2, NARS2, DKK2, CLK4, ABHD5, ENSG00000228065, COL1A1, TRBV12-2, ENSG00000259522, TPP1, BDKRB2,
IFT56, LINC02831, LIMS1, LINC02958, OARD1, ASIP, MIR6781, GRHL1, MARCKS, CD101-AS1, CMBL, CYBRD1, ST3GAL5, ZC2HC1A, TSEN2, NUP88, VN1R103P, SP7, NRSN2, MIR548AG2, MAN2A2, MRPS25, PTCH1, INTS12, AL360270.3,
LOC124906209, PYGO1, PPP4R2, LINC01654, SLC45A4, ALG10B, PUM1, SRP14-DT, LRCH3, POLR1C, DAB1, BMP7, TRIP4, XPNPEP2, ZRANB2, NBR1, RFC4, SNAI2, ENSG00000268173, FKTN, R3HDM2-DT, ENSG00000268364, SLC6A12, GMPPA, AC005920.3,
ENSG00000186448, C2orf42, PPP1R14A, IGLV1-40, UBALD2, MEF2C-AS2, MED4, SENP3, LASP1, CACNB3, HIRA, SEPTIN11, KDM4C, MIR33B, LOC101927259, NES, SAXO6, EXOSC8, UBE2O, PDS5A, ERI3, AC016556.1, AL121672.3, ENSG00000271938, ZNF670,
NDFIP2-AS1, EPC1, RUVBL2, MAGI2-AS3, CD81, MMUT, UPF3B, TOR3A, MPV17L2, ENSG00000203761, MIR4505, AL139120.1, DHX33, IMP3, EDA2R, RN7SL346P, TARBP2, ENSG00000230992, JAKMIP2, FAT2, ENSG00000260342, LRMDA, H3C9P, LINC01117, ZBTB6,
SCN2A, SCUBE1, MAPRE2, HMGN4, SPNS3, ENSG00000258675, ENSG00000279771, UBL4A, UQCC6, AQP1, ENSG00000243193, RNASE4, SMARCA2, EML3, ALK, FHL1P1, PRR36, ZWILCH, IGSF9, SNORD42B, AC091271.1, UBAC2, BICD1, ZNF875, ENSG00000261717,
TUT4, LINC01562, IFITM5, C3orf38, ATL2, SLC1A5, MYH10, DHX40, LCN15, TPR, CBFB, GSAP, PDE7B-AS1, AC073050.1, MDP1, SCYL2, ECI2-DT, EFHC1, TMED4, METTL25, ZNF791, ANXA8L1, LINC01431, IL17B, ZSWIM3,
ENSG00000225742, VASH2, SCARB1, AMPD3, SNCB, LOC124900372, LINC01569, UBE2D3, FTSJ3, ENSG00000234690, PSMD6, ELL, NFIX, KCNK4, TSLIG2, SNORD49A, PNO1, ALKBH3-AS1, ENSG00000283263, MRPS27, ENSG00000188765, FAM218A, LRRC7, VPS26B, RNU5A-8P,
TBCCD1, CCDC102B, NOL12, AC023300.1, ZAP70, C5orf34, ARRDC2, SRGAP2C, PDGFRA, SCG3, MYO9A, TAF7, JARID2, ABI2, ADAM22, TXNDC12, ORC5, CCAR1, LINC01115, RNU6-321P, SLC4A8-AS1, ENSG00000273046, LINC02693, LINC02532, HS3ST2,
DEGS2, PRKAB1, NUDT11, CBX4, UBC, IMPA2, SLC6A9, AC073842.2, MRPS14, ENSG00000237027, DGKI, KLHL25, COQ7, DKFZP434A062, AC021016.3, CBX1, TTI2, KCNMA1, ENSG00000283196, SVOPL, NUTM1, MIR4754, H2BC15, LINC02898, GSR,
ZSWIM9, NDUFB6, ANKRD28, FANCG, CEP112, ENSG00000229530, RAB18, TMA16, TM4SF4, AP000769.2, CRTC2, AC010273.3, COQ8A, RBBP5, AL450469.1, ID2-AS1, AL354824.1, CORO7, MCC, PRPSAP2, LUZP1, ENSG00000280671, AIFM3, CFAP418, CILP,
BTBD7, COG3, HHAT, LINC02243, ENSG00000224032, SLC36A4, AARS2, ZNF8-DT, RPL31P13, HSF2BP, BTN2A1, GNAO1-DT, HDAC7, IDUA, AC078929.1, SUSD3, PLTP, ENSG00000203546, ENSG00000169093, GABBR1, NCBP1, MICALL2, STOX2, ESCO2, ARRB1,
CLTA, C3orf18, SAP30-DT, ZNF436, IL5, LINC01192, GATA6, UHRF2, ATP10D, WDR4, LOC105372165, LOC124900430, SPINT2, PCGF3-AS1, ACSL5, MUTYH, LACTB, DIAPH1, SPOCK2, ZNF771, ENSG00000269307, PTH1R, ENSG00000235010, AC004895.1, RPL34-DT,
BAZ1A-AS1, CDK1, ENSG00000267097, ACYP1, PDXDC1, TNFRSF19, ADAMTSL5, ZNF781, LARP4, GNPNAT1, DCLRE1A, IL11RA, TRAF3IP2, ZSCAN29, AFAP1, STX1A, MAN2C1, AC104083.1, LINC02908, CDC37L1-DT, TRIB3, AC022537.1, KIF1A, ENSG00000260742, DGKQ,
PTGFRN, MIA3, AC010327.5, PPP1R11, GATAD2A, ENSG00000227755, ZNFX1, ELOVL6, EXOSC3, AC026458.2, ERICH1, PTGR2, DGAT2, ENSG00000279602, SLC7A6, TMEM229B, MYBPC3, P2RY6, AL606468.1, TEX22, SS18, AC021739.2, VPS29, HAGH, TMC4,
COMMD6, AC022784.2, SFT2D2, PPP2R3A, CENPW, NR1H3, TWIST1, ENSG00000219891, C6orf47, GAB3, VLDLR, ENSG00000223899, ZRSR2, CLCN3, UBE2A, CBLN3, DIABLO, UBE2E2, GID4, PCTP, TMEM272, NRBP2, ABCA3, ENSG00000250938, TUBB4A,
ADGRA2, HECTD3, ENSG00000261832, NECTIN1-AS1, PAF1, TBCD, NAT10, SACK1A, GPN1, ENSG00000273106, UBXN2A, STT3B, ENSG00000279198, MRPL48, MELTF, DENND5B, SMCHD1, ENSG00000271949, AL590867.1, ENSG00000243507, IRAK4, TUBB2BP1, SEC11A, KYAT1, IGHJ2P,
ENSG00000256591, ANKFY1, AC006026.3, AL390066.1, AC092958.2, LMO3, P2RY12, NRG1, BFSP2-AS1, RUNDC3B, LOC124904039, AC069234.4, ATP5MF-PTCD1, RRAGC-DT, CSGALNACT2, CREM, ARHGAP4, LOC100507250, ACTB, PRXL2B, ENSG00000259363, SLC71A2, SLC39A8, EPHA10, ENSG00000272679,
MRPS21, POLR2J, ZNF337, PKIA, RC3H2, MRPS18C, LMF1-AS1, YTHDF2, SNORA17B, ENSG00000259720, PMF1, DCP1B, PTPN12, USP49, GPER1, PJVK, PTPA, ZSCAN26, NRL, RBM20, HAGLR, GTF2B, FMNL1, CMAHP, ICMT-DT,
ACTA2, CDC27, TMEM192, ENSG00000259595, IL18R1, PRICKLE1, FAM107A, LMCD1, ZNF33B, ENSG00000214106, PITPNB, NOMO1, CAMTA1, TSPO, PGAM5, KSR1, NCAM1, SH3RF3, ZNF740, SRSF1, CFAP69, ENSG00000106540, SLC2A11, RPLP0P12, RNF187,
ENSG00000277496, LINC00886, TJP1, ZCCHC17, E2F3, NUCB2, AL136309.4, TBX4, MYCN, CACNA1G, RPS3A, FHIT, IRF2BP1, STPG2, ENSG00000281741, WDR55, DMWD, ERLEC1, FKBP9, TSKU, STC2, LYPD6, GNPDA2, PPIP5K2, AC084782.3,
RPS6KA1, PSMA7, GTPBP3, ZBED5, CASTOR2, ZNF77, TNFRSF14, LINC02734, VAMP7, ENSG00000224407, POLR2K, RNF44, CAPN2, PYCR2, SVEP1, RN7SKP7, GLIDR, CYB5D2, SCN1B, TTC8, TLE4, NAGPA, CNPY1, CCDC66, PHF20,
TTC39A, ZNF697, FBXW11, KIAA1191, TOM1L2, STK38L, ITGB5, CAMSAP2, ZNF285, ENSG00000105889, RN7SL784P, CPA4, DCUN1D3, STON2, SLC38A7, AC008572.1, TMEM127, TET2, AC027307.1, ASXL1, ENSG00000279221, DVL3, CHD9, WDR53, ENSG00000280331,
KAZALD1, TFPT, RRN3, RAPH1, MXD4, LINC02029, ABITRAM, TMCC2, PAPOLG, SLC25A10, IBA57, ENSG00000279908, ENSG00000235635, ENSG00000267280, C8orf44, SAPCD1, SLC39A11, AS3MT, NDUFV2-AS1, CSAD, AL136360.2, FGFR4, RBMS2, FBXL17, RPL4,
ENSG00000278977, TRIM25, ENSG00000272721, NTRK2, PRCD, MRPS15, RPL34, MAP3K8, ENSG00000280211, CHD7, DNTTIP2, AC133550.3, UBE2T, ZNF214, ENSG00000227910, C15orf62, TBPL1, LTBP3, SUV39H2, CDKL3, LINC01844, ACTR3C, SPRED2, ENSG00000279821, MYOF,
TRIB1, LINC00467, WDR37, KREMEN2, SEMA3D, ZBTB18, DPH5-DT, AC012307.1, ENSG00000258633, DPH7, BRI3, DSEL-AS1, ENSG00000274874, ENSG00000233871, ENSG00000255518, FAM24B, MIR548V, TRIM56, ZBTB40, PIGN, YARS1, ADIPOR2, ENSG00000244541, LEO1, CDC20,
AC016405.2, DDAH1, AGPAT5, UBAP2L, EIF3M, ENSG00000237141, ATRAID, PFN1, ETFBKMT, NMRAL1, CIMIP6, ZNF658, AC084082.1, INKA2-AS1, TFRC, NYAP1, MARVELD1, DMAP1, ZC3H12D, RHBDD1, IARS1, GORASP2, PRMT5-DT, CCNC, MRPL19
